Organism: Homo sapiens
Source: Harmonizome dataset Pathway Commons Protein-Protein Interactions
Set type: interacting protein
Association: protein-protein associations from low-throughput or high-throughput protein-protein interaction data
Measurement: association by data aggregation

Genes (14):
- STK38 (serine/threonine kinase 38)
- CUL1 (cullin 1)
- PPP1CB (protein phosphatase 1 catalytic subunit beta)
- HCFC1 (host cell factor C1)
- ACTB (actin beta)
- PPP1CC (protein phosphatase 1 catalytic subunit gamma)
- LAMTOR5 (late endosomal/lysosomal adaptor, MAPK and MTOR activator 5)
- MYB (MYB proto-oncogene, transcription factor)
- CDK1 (cyclin dependent kinase 1)
- OGT (O-linked N-acetylglucosamine (GlcNAc) transferase)
- ELAVL1 (ELAV like RNA binding protein 1)
- RARA (retinoic acid receptor alpha)
- PPP1CA (protein phosphatase 1 catalytic subunit alpha)
- TP53 (tumor protein p53)

Set: KMT2E
lysine (K)-specific methyltransferase 2E. This gene is a member of the myeloid/lymphoid or mixed-lineage leukemia (MLL) family and encodes a protein with an N-terminal PHD zinc finger and a central SET domain. Overexpression of the protein inhibits cell cycle progression. Alternate transcriptional splice variants have been characterized. [provided by RefSeq, Jul 2008] (NCBI Entrez Gene Database, 55904)
Link: http://www.ncbi.nlm.nih.gov/gene/55904
